MAP4K5 (mitogen-activated protein kinase kinase kinase kinase 5)
Homo sapiens, KEA3, Cheng.PPI library

Content: binding partners compiled by Cheng and colleagues

Interacting proteins (15):
- NEDD4 (NEDD4 E3 ubiquitin protein ligase)
- NCK1 (NCK adaptor protein 1)
- ABL1 (ABL proto-oncogene 1, non-receptor tyrosine kinase)
- COPS5 (COP9 signalosome subunit 5)
- SETDB1 (SET domain bifurcated histone lysine methyltransferase 1)
- HCK (HCK proto-oncogene, Src family tyrosine kinase)
- BCR (BCR activator of RhoGEF and GTPase)
- ZNF440 (zinc finger protein 440)
- CRKL (CRK like proto-oncogene, adaptor protein)
- TANK (TRAF family member associated NFKB activator)
- TRAF2 (TNF receptor associated factor 2)
- CRK (CRK proto-oncogene, adaptor protein)
- ELAVL1 (ELAV like RNA binding protein 1)
- FYN (FYN proto-oncogene, Src family tyrosine kinase)
- GRB2 (growth factor receptor bound protein 2)
